# UDP-glucose:glycoprotein glucosyltransferase activity

Organism: Rattus norvegicus
Source: Gene Ontology annotations
Aspect: molecular function
Evidence codes: EXP inferred from experiment; IBA biological aspect of ancestor; IDA direct assay; IEA electronic annotation; ISO sequence orthology; TAS traceable author statement

Catalysis of the addition of UDP-glucose on to asparagine-linked (N-linked) oligosaccharides of the form Man7-9GlcNAc2 on incorrectly folded glycoproteins.

Genes annotated directly (2):
- Uggt1 (UDP-glucose glycoprotein glucosyltransferase 1): enables, IDA PMID:10764828; TAS PMID:10764828; IDA PMID:12518055; EXP PMID:1533626; 3 more
- Uggt2 (UDP-glucose glycoprotein glucosyltransferase 2): enables, IEA; ISO

Identifier: GO:0003980
Synonyms: UGGT activity
Parent terms: is a UDP-glucosyltransferase activity
